dorsal mesothoracic pleura primordium
Drosophila melanogaster, Alliance of Genome Resources curated wild-type expression

Part of the wing disc ventral to the wing pouch that is the precursor of the dorsal region of the pleura of the mesothorax.

Identifier: FBbt:00006034
Synonyms: primordium of dorsal mesothoracic pleura
Parent terms: is a primordium; is a portion of tissue; part of wing disc

Genes expressed here (10):
- kek1 (kekkon 1): (third instar larval stage, in situ reporter) PMID:16815386
- upd1 (unpaired 1): (wandering third instar larval stage, in situ reporter) PMID:25245869
- aos (argos): (third instar larval stage, in situ reporter) PMID:16815386
- CG15611 (uncharacterized protein): (prepupal stage P3, RNA in situ) PMID:20851182
- sty (sprouty): (third instar larval stage, in situ reporter) PMID:16815386
- Ten-m (Tenascin major): (wandering third instar larval stage, immunohistochemistry) PMID:9142491
- sno (strawberry notch): (third instar larval stage, RNA in situ) PMID:11731237
- mirr (mirror): (wandering third instar larval stage, in situ reporter) PMID:19882738
- vn (vein): (wandering third instar larval stage, in situ reporter) PMID:22595244; (third instar larval stage, RNA in situ) PMID:16815386; 1 more
- upd3 (unpaired 3): (wandering third instar larval stage, in situ reporter) PMID:25245869
